Organism: Xenopus laevis
Source: Gene Ontology annotations
Aspect: biological process
Evidence codes: IEA electronic annotation

Genes annotated directly: acts upstream of or within, IEA (7):
dlat.L pdha1.L pdha1.S pdhb.L pdhb.S pdhx.L pdhx.S

GO term: pyruvate decarboxylation to acetyl-CoA
The chemical reactions and pathways resulting in the formation of acetyl-CoA from pyruvate.  In most organisms, this pathway links glycolysis to the TCA cycle, by a series of three reactions carried out by a multisubunit complex called the 'pyruvate dehydrogenase complex', even though pyruvate dehydrogenase activity describes only one of those reactions. The combination of the three reactions can be summarized as: pyruvate + coenzyme A + NAD+ -> acetyl-CoA + CO2 + NADH.
Identifier: GO:0006086
Synonyms: acetyl-CoA anabolism from pyruvate; acetyl-CoA biosynthetic process from pyruvate; acetyl-CoA formation from pyruvate; acetyl-CoA synthesis from pyruvate; oxidative decarboxylation of pyruvate; pyruvate dehydrogenase pathway
Parent terms: is a acetyl-CoA biosynthetic process; is a pyruvate metabolic process; part of aerobic respiration
